G protein-coupled receptor signaling pathway (GO:0007186)
Rattus norvegicus, miEAA, GO Annotations indirect mature

microRNAs (15):
- rno-miR-124-3p
- rno-miR-133a-3p
- rno-miR-150-5p
- rno-miR-155-5p
- rno-miR-181a-5p
- rno-miR-190a-5p
- rno-miR-195-5p
- rno-miR-21-3p
- rno-miR-218a-5p
- rno-miR-27b-3p
- rno-miR-290
- rno-miR-30e-5p
- rno-miR-342-3p
- rno-miR-433-3p
- rno-miR-9a-5p
